Organism: Homo sapiens
Source: Gene Ontology annotations
Aspect: biological process
Evidence codes: IDA direct assay; IEA electronic annotation

Genes annotated directly (6):
- ADH5 (alcohol dehydrogenase 5 (class III), chi polypeptide): involved in, IDA PMID:16081420
- CYP4F2 (cytochrome P450 family 4 subfamily F member 2): involved in, IDA PMID:18577768
- CYP4F3 (cytochrome P450 family 4 subfamily F member 3): involved in, IDA PMID:18577768
- CYP4V2 (cytochrome P450 family 4 subfamily V member 2): involved in, IDA PMID:19661213; IDA PMID:22772592
- ADH4 (alcohol dehydrogenase 4 (class II), pi polypeptide): involved in, IDA PMID:16081420; IEA
- ADH7 (alcohol dehydrogenase 7 (class IV), mu or sigma polypeptide): involved in, IDA PMID:9600267

GO term: fatty acid omega-oxidation
A fatty acid oxidation process in which the methyl group at the end of the fatty acid molecule (the omega carbon) is first oxidized to a hydroxyl group, then to an oxo group, and finally to a carboxyl group. The long chain dicarboxylates derived from omega-oxidation then enter the beta-oxidation pathway for further degradation.
Identifier: GO:0010430
Parent terms: is a fatty acid oxidation
